telomeric DNA-containing double minutes formation
Gallus gallus, Gene Ontology annotations

A telomere maintenance process that results in the formation of small fragments of circular extrachromosomal DNA elements which contain telomeric DNA. It is speculated that telomeric DNA-containing double minutes are formed through a recombination event between the telomere and chromosome-internal TTAGGG-like sequences. Telomeric DNA-containing double minutes appear as two closely positioned dots in metaphase.

Identifier: GO:0061819
Synonyms: TDMs formation
Parent terms: is a telomere maintenance via recombination
Aspect: biological process
Evidence codes: IEA electronic annotation

Genes annotated directly (1):
- ERCC4 (ERCC excision repair 4, endonuclease catalytic subunit): involved in, IEA
